# sodium ion transport (GO:0006814)

Organism: Drosophila melanogaster
Source: FlyEnrichr library GO Biological Process 2018
Set type: genes annotated to a Gene Ontology biological process

Genes (62):
- blot (bloated tubules)
- CG10804 (uncharacterized protein)
- CG1090 (uncharacterized protein)
- CG13793 (uncharacterized protein)
- CG13794 (uncharacterized protein)
- CG13795 (uncharacterized protein)
- CG13796 (uncharacterized protein)
- CG15279 (uncharacterized protein)
- CG1698 (uncharacterized protein)
- CG31904 (uncharacterized protein)
- CG33296 (uncharacterized protein)
- CG43066 (uncharacterized protein)
- CG4476 (uncharacterized protein)
- CG8850 (uncharacterized protein)
- DAT (Dopamine transporter)
- Gat (GABA transporter)
- GlyT (Glycine transporter)
- ine (inebriated)
- List (Lithium-inducible SLC6 transporter)
- NAAT1 (Nutrient Amino Acid Transporter 1)
- Nach (nach)
- NaCP60E (Na channel protein 60E)
- Ncc69 (sodium chloride cotransporter 69)
- Nckx30C (Nckx30C)
- Ndae1 (Na[+]-driven anion exchanger 1)
- Nha1 (Na[+]/H[+] hydrogen antiporter 1)
- Nha2 (Na[+]/H[+] hydrogen antiporter 2)
- NKCC (sodium potassium chloride cotransporter)
- Ntl (Neurotransmitter transporter-like)
- para (paralytic)
- ppk (pickpocket)
- ppk10 (pickpocket 10)
- ppk11 (pickpocket 11)
- ppk12 (pickpocket 12)
- ppk13 (pickpocket 13)
- ppk14 (pickpocket 14)
- ppk15 (pickpocket 15)
- ppk16 (pickpocket 16)
- ppk17 (pickpocket 17)
- ppk18 (pickpocket 18)
- ppk19 (pickpocket 19)
- ppk20 (pickpocket 20)
- ppk21 (pickpocket 21)
- ppk22 (pickpocket 22)
- ppk23 (pickpocket 23)
- ppk24 (pickpocket 24)
- ppk25 (pickpocket 25)
- ppk26 (pickpocket 26)
- ppk27 (pickpocket 27)
- ppk28 (pickpocket 28)
- ppk29 (pickpocket 29)
- ppk3 (pickpocket 3)
- ppk30 (pickpocket 30)
- ppk31 (pickpocket 31)
- ppk5 (pickpocket 5)
- ppk6 (pickpocket 6)
- ppk7 (pickpocket 7)
- ppk8 (pickpocket 8)
- ppk9 (pickpocket 9)
- rpk (ripped pocket)
- SerT (Serotonin transporter)
- tipE (temperature-induced paralytic E)
